Organism: Sus scrofa
Source: Gene Ontology annotations
Aspect: biological process
Evidence codes: IEA electronic annotation

Genes annotated directly (1):
- NCOA1 (nuclear receptor coactivator 1): involved in, IEA

GO term: positive regulation of transcription from RNA polymerase II promoter by galactose
Any process involving galactose that activates or increases the rate of transcription from an RNA polymerase II promoter.
Identifier: GO:0000435
Synonyms: up regulation of transcription from RNA polymerase II promoter by galactose; up-regulation of transcription from RNA polymerase II promoter by galactose; upregulation of transcription from RNA polymerase II promoter by galactose
Parent terms: is a positive regulation of transcription by galactose; is a regulation of transcription from RNA polymerase II promoter by galactose; is a carbon catabolite activation of transcription from RNA polymerase II promoter
